Organism: Mus musculus
Source: Alliance of Genome Resources disease annotations
Evidence codes: IEA electronic annotation

Associated genes (2):
- Foxp3 (forkhead box P3): marker via orthology, IEA based on Foxp3 (Rno)
- Il2ra (interleukin 2 receptor, alpha chain): implicated via orthology, IEA based on Il2ra (Rno)

Disease: Korean hemorrhagic fever
A hemorrhagic fever with renal syndrome that results in infection located in kidney, has material basis in Hantaan virus, which is transmitted by the eurasian field mouse, Apodemus agrarius, or has material basis in Seoul virus, which is transmitted by norwegian rat, Rattus norvegicus. The infection has symptom headache, has symptom back pain, has symptom abdominal pain, has symptom fever, has symptom chills, has symptom nausea, has symptom blurred vision, has symptom flushing of the face, has symptom redness of the eyes, has symptom rash, has symptom low blood pressure, has symptom acute shock, has symptom vascular leakage, and has symptom acute kidney failure, which can cause severe fluid overload.
Identifier: DOID:0050200
Parent terms: is a Hantavirus hemorrhagic fever with renal syndrome
